# acute myeloid leukemia pathway

Organism: Homo sapiens
Source: Rat Genome Database Pathway Ontology annotations
Evidence codes: IEA electronic annotation

Acute myeloid leukemia is a common type of leukemia among adults. Abnormal cells are present inside the bone marrow that grow very vast and replace healthy blood cells. Several signaling pathways are disrupted and/or constitutively activated.

Genes annotated directly: IEA from KEGG (57):
AKT1 AKT2 AKT3 ARAF BAD BRAF CCNA1 CCND1 CEBPA CHUK EIF4EBP1 FLT3 GRB2 HRAS IKBKB IKBKG JUP KIT KRAS LEF1 MAP2K1 MAP2K2 MAPK1 MAPK3 MTOR
MYC NFKB1 NRAS PIK3CA PIK3CB PIK3CD PIK3CG PIK3R1 PIK3R2 PIK3R3 PIK3R5 PIM1 PIM2 PML PPARD RAF1 RARA RELA RPS6KB1 RPS6KB2 RUNX1 RUNX1T1 SOS1 SOS2 SPI1
STAT3 STAT5A STAT5B TCF7 TCF7L1 TCF7L2 ZBTB16

Identifier: PW:0000709
Parent terms: is a myeloid leukemia pathway
